# cortisone

Organism: Homo sapiens
Source: DSigDB
Evidence: text mining of abstracts

Genes named with it (16):
- POMC (proopiomelanocortin): PMID 21058485, 20869978, 22008388, 21116648, 20925018, 21993448
- TNF (tumor necrosis factor): PMID 25021425, 23593222, 21798686, 19880789, 19913100, 24055708
- CYREN (cell cycle regulator of NHEJ): PMID 22370924, 20950433, 24419823, 23417229, 22435027
- SERPINA6 (serpin family A member 6): PMID 21054475, 21521274, 21993448, 20685855, 23839587, 22652900
- BBS9 (Bardet-Biedl syndrome 9): PMID 23722679, 22178191, 24287634, 23685429, 24729916, 24705958
- SULT2A1 (sulfotransferase family 2A member 1): PMID 22188113, 23132913, 23132913, 21184804, 24022868
- PTGS1 (prostaglandin-endoperoxide synthase 1): PMID 24015204, 24015204, 22205698, 19696010, 19696010
- NR3C1 (nuclear receptor subfamily 3 group C member 1): PMID 21602840, 21669268, 21971518, 24777135, 22207732, 22996157
- IGFBP1 (insulin like growth factor binding protein 1): PMID 19821771, 24759003, 20925019, 23724881, 23724881, 23724881
- NR3C2 (nuclear receptor subfamily 3 group C member 2): PMID 22359645, 21996778, 23349977, 23443726, 23303402, 24423282
- IL6 (interleukin 6): PMID 19902242, 21798686, 19880789, 20410814, 23056542, 24055708
- HSD11B2 (hydroxysteroid 11-beta dehydrogenase 2): PMID 23364022, 22606035, 23512832, 22359645, 21996778, 23349977
- INS (insulin): PMID 23937837, 24351764, 24092834, 23357976, 21704348, 20159854
- HSD11B1 (hydroxysteroid 11-beta dehydrogenase 1): PMID 23512832, 21325058, 23017470, 22310475, 22361386, 20800085
- CYGB (cytoglobin): PMID 21490593, 23325624, 22253426, 21963595, 23065845
- DECR1 (2,4-dienoyl-CoA reductase 1): PMID 21510838, 24759003, 24447464, 22154985, 21515335, 21035447
